Organism: Rattus norvegicus
Source: miEAA, miRWalk GO mature

microRNAs (4):
rno-miR-1-3p, rno-miR-34a-5p, rno-miR-328a-3p, rno-miR-132-3p

microRNA set: GO0070588 calcium ion transmembrane transport
